Organism: Rattus norvegicus
Source: Alliance of Genome Resources disease annotations
Evidence codes: IEA electronic annotation

Associated genes (1):
- Coq7 (coenzyme Q7, hydroxylase): implicated via orthology, IEA based on CAT5 (Sce), COQ7 (Hsa)

Disease: primary coenzyme Q10 deficiency 8
A primary coenzyme Q10 deficiency that has material basis in an autosomal recessive mutation of the COQ7 gene on chromosome 16p12.3.
Identifier: DOID:0070245
Synonyms: coenzyme Q10 deficiency-8; COQ10D8
Parent terms: is a coenzyme Q10 deficiency disease
